Organism: Homo sapiens
Source: Harmonizome dataset COMPARTMENTS Text-mining Protein Localization Evidence Scores
Set type: cellular component
Association: protein-cellular component associations from automated text-mining of biomedical literature
Measurement: association by text-mining

Genes (22):
AGO2, DICER1, AGO1, TAAR8, PRKRA, PIWIL1, AHSA1, MOV10, DHX9, DDX19B, MRI1, XPO5, CDC37, DDX6, GPR176, TP63, MPIG6B, FKBP4, HSP90AA1, CDK9, ADA, HSPA8

Gene set: risc-loading complex
A trimeric ribonucleoprotein complex that and is required for the formation of a mature RNA induced silencing complex (RISC). In humans the complex is composed of the endonuclease Dicer (DICER1) and TRBP (TARBP2) in association with the Argonaute protein Ago2 (EIF2C2/AGO2). Within the complex, Dicer and TRBP are required to process precursor miRNAs (pre-miRNAs) to mature miRNAs and then load them onto Ago2. Ago2 bound to the mature miRNA constitutes the minimal RISC and may subsequently dissociate from Dicer and TRBP. (Gene Ontology, GO_0070578)
